# Progressive Microcephaly with Seizures and Cerebral and Cerebellar Atrophy

Organism: Homo sapiens
Source: Rat Genome Database disease ontology annotations
Evidence codes: IAGP association of genotype and phenotype

A severe autosomal recessive neurodevelopmental and neurodegenerative disorder with onset in the first days or months of life. (OMIM)

Genes annotated directly (1):
- QARS1 (glutaminyl-tRNA synthetase 1): IAGP from ClinVar; IAGP from OMIM; IAGP from ClinVar PMID:17576681; 4 more

Identifier: DOID:9002795
Synonyms: DIFFUSE CEREBRAL AND CEREBELLAR ATROPHY - INTRACTABLE SEIZURES - PROGRESSIVE MICROCEPHALY SYNDROME; MICROCEPHALY, PROGRESSIVE, SEIZURES, AND CEREBRAL AND CEREBELLAR ATROPHY; MSCCA; QARS1-RELATED CONDITION
Parent terms: is a cerebellar hypoplasia; is a microcephaly; is a epilepsy; is a Atrophy
